Set: ammonium transport (GO:0015696)
Species: Saccharomyces cerevisiae
Database: YeastEnrichr library GO Biological Process 2018
Set type: genes annotated to a Gene Ontology biological process

Genes (20):
ADY2 AMF1 ATO2 ATO3 ATR1 ATR2 DUR3 FAA1 FAA4 HNM1 MEP1 MEP2 MEP3 RSB1 SAM3 TPO1 TPO2 TPO3 TPO4 UGA4
